# mir-29

Organism: Gallus gallus
Source: miEAA, miRBase Family precursor

microRNAs (4):
gga-mir-29b-1, gga-mir-29a, gga-mir-29b-2, gga-mir-29c
